Xanthomonas campestris pv. campestris str. B100: curated Gene Ontology annotations
Source: UniProt-GOA
Evidence codes: IMP mutant phenotype; ISS sequence or structural similarity

glycerol metabolic process (biological process, GO:0006071)
- glpK (Glycerol kinase): involved in, ISS

lipopolysaccharide biosynthetic process (biological process, GO:0009103)
- rfbB (dTDP-glucose 4,6-dehydratase): involved in, ISS

polysaccharide biosynthetic process (biological process, GO:0000271)
- rfbB: involved in, ISS

regulation of DNA-templated transcription (biological process, GO:0006355)
- clp (CRP-like protein Clp): involved in, ISS

DNA binding (molecular function, GO:0003677)
- clp: enables, ISS

DNA-binding transcription factor activity (molecular function, GO:0003700)
- clp: enables, ISS

L-tryptophan 2,3-dioxygenase activity (molecular function, GO:0004833)
- kynA (Tryptophan 2,3-dioxygenase): enables, ISS

aconitate hydratase activity (molecular function, GO:0003994)
- rpfA (Aconitate hydratase): enables, IMP PMID:9663682

cyclic-di-GMP binding (molecular function, GO:0035438)
- clp: enables, ISS

dTDP-glucose 4,6-dehydratase activity (molecular function, GO:0008460)
- rfbB: enables, ISS

glucose-1-phosphate thymidylyltransferase activity (molecular function, GO:0008879)
- rmlA (Glucose-1-phosphate thymidylyltransferase): enables, ISS

glycerol kinase activity (molecular function, GO:0004370)
- glpK: enables, ISS

heme binding (molecular function, GO:0020037)
- kynA: enables, ISS

protein dimerization activity (molecular function, GO:0046983)
- clp: enables, ISS

protein homodimerization activity (molecular function, GO:0042803)
- hemF (Oxygen-dependent coproporphyrinogen-III oxidase): enables, ISS

transaldolase activity (molecular function, GO:0004801)
- tal (Transaldolase): enables, ISS
